Organism: Homo sapiens
Source: Enrichr library BioPlex 2017
Set type: proteins that physically interact with the named protein or belong to its complex
Resource: http://bioplex.hms.harvard.edu/

Genes (22):
- DNAJB8 (DnaJ heat shock protein family (Hsp40) member B8)
- PPP3CC (protein phosphatase 3 catalytic subunit gamma)
- FAM170A (family with sequence similarity 170 member A)
- SNRPA1 (small nuclear ribonucleoprotein polypeptide A')
- ACADS (acyl-CoA dehydrogenase short chain)
- PPP3R1 (protein phosphatase 3 regulatory subunit B, alpha)
- SYF2 (SYF2 pre-mRNA splicing factor)
- GALC (galactosylceramidase)
- LENG1 (leukocyte receptor cluster member 1)
- SNRPG (small nuclear ribonucleoprotein polypeptide G)
- RALYL (RALY RNA binding protein like)
- HSPBP1 (HSPA (Hsp70) binding protein 1)
- SNRPE (small nuclear ribonucleoprotein polypeptide E)
- CARM1 (coactivator associated arginine methyltransferase 1)
- HSPA8 (heat shock protein family A (Hsp70) member 8)
- PRPF19 (pre-mRNA processing factor 19)
- NKAPD1 (NKAP domain containing 1)
- FRA10AC1 (FRA10A associated CGG repeat 1)
- SNRPN (small nuclear ribonucleoprotein polypeptide N)
- IKZF3 (IKAROS family zinc finger 3)
- USB1 (U6 snRNA biogenesis phosphodiesterase 1)
- ELAVL2 (ELAV like RNA binding protein 2)

Gene set: DGCR14
